Organism: Mus musculus
Source: Mouse Genome Informatics, Mammalian Phenotype annotations of single-gene genotypes

Genes whose perturbation gives this phenotype (22):
- Apoe (apolipoprotein E): Apoe<tm1Bres>/Apoe<tm1Bres> PMID:1423598; Apoe<tm1Lmh>/Apoe<tm1Lmh> PMID:7840811; Apoe<tm1Lmh>/Apoe<+> PMID:7840811; 6 more
- Cyp27a1 (cytochrome P450, family 27, subfamily a, polypeptide 1): Cyp27a1<tm1Elt>/Cyp27a1<tm1Elt> PMID:11001949
- Ldlr (low density lipoprotein receptor): Ldlr<tm1Her>/Ldlr<tm1Her> PMID:17478727; Ldlr<tm1Her>/Ldlr<tm1Her> PMID:12937162
- Bmal1 (basic helix-loop-helix ARNT like 1): Bmal1<tm1.2Shbi>/Bmal1<tm1.2Shbi> PMID:21966465
- Echdc1 (enoyl Coenzyme A hydratase domain containing 1): Echdc1<em1(IMPC)J>/Echdc1<em1(IMPC)J> PMID:38417553
- Sirt3 (sirtuin 3): Sirt3<tm1.1Fwa>/Sirt3<tm1.1Fwa> PMID:21856199
- Scp2 (sterol carrier protein 2, liver): Scp2<tm1Usee>/Scp2<tm1Usee> PMID:11673458
- Txnip (thioredoxin interacting protein): Txnip<Hyplip1>/Txnip<Hyplip1> PMID:9537422
- Gpihbp1 (GPI-anchored HDL-binding protein 1): Gpihbp1<tm1Sgy>/Gpihbp1<tm1Sgy> PMID:17403372
- Alox5 (arachidonate 5-lipoxygenase): Alox5<tm1Fun>/Alox5<tm1Fun> PMID:16200066
- C1qtnf2 (C1q and tumor necrosis factor related protein 2): C1qtnf2<tm1Lex>/C1qtnf2<tm1Lex> PMID:31439668
- Ces1g (carboxylesterase 1G): Ces1g<tm1Reli>/Ces1g<tm1Reli> PMID:22806626
- Cpe (carboxypeptidase E): Cpe<fat>/Cpe<fat> PMID:8177043
- Lepr (leptin receptor): Lepr<db>/Lepr<db> PMID:8177042
- Apoa5 (apolipoprotein A-V): Apoa5<tm1Hgc>/Apoa5<tm1Hgc> PMID:11588264; Apoa5<tm1Hgc>/Apoa5<+> PMID:11588264
- Lpl (lipoprotein lipase): Lpl<tm1Bres>/Lpl<tm1Bres> PMID:8675619; Lpl<tm1Bres>/Lpl<+> PMID:8675619
- Ppard (peroxisome proliferator activator receptor delta): Ppard<tm1Jps>/Ppard<tm1Jps> PMID:15001574
- Pon1 (paraoxonase 1): Pon1<tm1Lus>/Pon1<tm1Lus> PMID:9685159
- Bbs4 (Bardet-Biedl syndrome 4): Bbs4<Gt1Nk>/Bbs4<Gt1Nk> PMID:16794820
- Lep (leptin): Lep<ob>/Lep<ob> PMID:8177042
- Pltp (phospholipid transfer protein): Pltp<tm1Jia>/Pltp<tm1Jia> PMID:10079112
- Lrp5 (low density lipoprotein receptor-related protein 5): Lrp5<tm1Jsak>/Lrp5<tm1Jsak> PMID:12509515

Phenotype: increased circulating VLDL cholesterol level
greater amount in the blood of the lipoprotein:cholesterol complex that transports triglycerides from the intestine and liver to muscle and adipose tissue
Identifier: MP:0005145
Synonyms: elevated circulating VLDL cholesterol level
Parent terms: is a abnormal circulating VLDL cholesterol level; is a increased circulating cholesterol level
